# MHC CLASS II DEFICIENCY 3

Organism: Homo sapiens
Source: Rat Genome Database disease ontology annotations
Evidence codes: IAGP association of genotype and phenotype

This disease is a rare autosomal recessive immunodeficiency characterized by the onset of recurrent and persistent infections from birth. Infectious agents include bacteria, viruses, fungi, and protozoa, usually affecting the respiratory and gastrointestinal tract. Laboratory studies show decreased CD4+ T cells, hypogammaglobulinemia, an inverted CD4:CD8 ratio, and absence of MHC type II antigens (HLA-DR, -DQ, and -DP) on the surface of antigen-presenting cells.

Genes annotated directly (2):
- RFX5 (regulatory factor X5): IAGP from ClinVar; IAGP from OMIM; IAGP from ClinVar PMID:10079298; 2 more
- RFXANK (regulatory factor X associated ankyrin containing protein): IAGP from ClinVar PMID:25741868

Identifier: DOID:9008744
Synonyms: BARE LYMPHOCYTE SYNDROME, TYPE II, COMPLEMENTATION GROUP C; MHC2D3
Parent terms: is a MHC class II deficiency
